# Myosin motors (MYO-M)

Organism: Drosophila melanogaster
Source: FlyBase gene groups

Members (12):
- jar (jaguar)
- zip (zipper)
- Myo31DF (Myosin 31DF)
- ninaC (neither inactivation nor afterpotential C)
- didum (dilute class unconventional myosin)
- Mhc (Myosin heavy chain)
- Myo61F (Myosin 61F)
- Myo81F (Myosin 81F)
- Myo28B1 (Myosin 28B1)
- Myo95E (Myosin 95E)
- Myo10A (Myosin 10A)
- ck (crinkled)

Identifier: FBgg0001610
Parent terms: subgroup of Myosins (MYO); subgroup of Polypeptide conformation isomerases (PCISO)
